Organism: Homo sapiens
Source: miEAA, miRBase Cluster precursor

microRNAs (2):
hsa-mir-4482, hsa-mir-609

microRNA set: chr10 104218789 104268405
